# 3-dehydroquinate dehydratase activity

Organism: Aspergillus nidulans FGSC A4
Source: Gene Ontology annotations
Aspect: molecular function
Evidence codes: IBA biological aspect of ancestor; IDA direct assay; IEA electronic annotation

Catalysis of the reaction: 3-dehydroquinate = 3-dehydroshikimate + H2O.

Genes annotated directly (1):
- qutE: enables, IDA PMID:1849480; IDA PMID:2949740; IBA; IEA

Genes annotated directly: enables, IEA (4):
ANIA_08886, aromA, ANIA_10544, qutR

Identifier: GO:0003855
Parent terms: is a hydro-lyase activity
